Phenotype: ionic stress resistance: decreased (zinc dichloride)
Species: Saccharomyces cerevisiae S288C
Database: Saccharomyces Genome Database phenotype annotations
Parent terms: is a ionic stress resistance: decreased

Genes whose perturbation gives this phenotype (7):
- VPS52 (Vps52p): null, classical genetics, similar phenotype observed with 10mM MnCl2 PMID:20043226
- CHO1 (CDP-diacylglycerol-serine O-phosphatidyltransferase): null, classical genetics PMID:8026579
- VPS45 (Vps45p): null, classical genetics, similar phenotype observed with 10mM MnCl2 PMID:20043226
- CHC1 (clathrin heavy chain): null, classical genetics, similar phenotype observed with 10mM MnCl2 PMID:20043226
- VPS54 (Vps54p): null, classical genetics, similar phenotype observed with 10mM MnCl2 PMID:20043226
- VPS34 (phosphatidylinositol 3-kinase VPS34): null, classical genetics PMID:20043226
- BUD32 (serine/threonine protein kinase BUD32): null, classical genetics, similar phenotype observed with 10mM MnCl2 PMID:20043226
